Organism: Homo sapiens
Source: Enrichr library Achilles fitness
Set type: genes whose shRNA knockdown changes the fitness of a cancer cell line more than in other lines
Resource: http://www.broadinstitute.org/achilles

Fitness increased (64):
- ADAMTS6 (ADAM metallopeptidase with thrombospondin type 1 motif 6)
- AFF1 (ALF transcription elongation factor 1)
- ANAPC2 (anaphase promoting complex subunit 2)
- ANGPT2 (angiopoietin 2)
- APOA5 (apolipoprotein A5)
- BRWD1 (bromodomain and WD repeat domain containing 1)
- CARM1 (coactivator associated arginine methyltransferase 1)
- CCNC (cyclin C)
- CHFR (checkpoint with forkhead and ring finger domains)
- CLSTN2 (calsyntenin 2)
- COG2 (component of oligomeric golgi complex 2)
- COPS5 (COP9 signalosome subunit 5)
- CTR9 (CTR9 component of Paf1/RNA polymerase II complex)
- DDX52 (DExD-box helicase 52)
- DGKQ (diacylglycerol kinase theta)
- DRD4 (dopamine receptor D4)
- EFEMP1 (EGF-like fibulin extracellular matrix protein 1)
- EGFL6 (EGF like domain multiple 6)
- EPCAM (epithelial cell adhesion molecule)
- FOXD3 (forkhead box D3)
- GMPR (guanosine monophosphate reductase)
- HOXC10 (homeobox C10)
- HPGDS (hematopoietic prostaglandin D synthase)
- HSDL2 (hydroxysteroid dehydrogenase like 2)
- HTR2B (5-hydroxytryptamine receptor 2B)
- IGFBP5 (insulin like growth factor binding protein 5)
- KDM4A (lysine demethylase 4A)
- KRT6A (keratin 6A)
- LAD1 (ladinin 1)
- LSM6 (LSM6 homolog, U6 small nuclear RNA and mRNA degradation associated)
- MAD1L1 (mitotic arrest deficient 1 like 1)
- MED16 (mediator complex subunit 16)
- MID1 (midline 1)
- MYL7 (myosin light chain 7)
- NCBP2 (nuclear cap binding protein subunit 2)
- NKX2-2 (NK2 homeobox 2)
- OR52L1 (olfactory receptor family 52 subfamily L member 1)
- PDCD1 (programmed cell death 1)
- PDE6B (phosphodiesterase 6B)
- PEDS1 (plasmanylethanolamine desaturase 1)
- PIK3CG (phosphatidylinositol-4,5-bisphosphate 3-kinase catalytic subunit gamma)
- PRODH (proline dehydrogenase 1)
- PRPF3 (pre-mRNA processing factor 3)
- PSMB5 (proteasome 20S subunit beta 5)
- PTGFR (prostaglandin F receptor)
- RASL10B (RAS like family 10 member B)
- RICTOR (RPTOR independent companion of MTOR complex 2)
- RIMS3 (regulating synaptic membrane exocytosis 3)
- RPL7 (ribosomal protein L7)
- RTRAF (RNA transcription, translation and transport factor)
- RUVBL1 (RuvB like AAA ATPase 1)
- SCN5A (sodium voltage-gated channel alpha subunit 5)
- SMC1A (structural maintenance of chromosomes 1A)
- SPR (sepiapterin reductase)
- SRBD1 (S1 RNA binding domain 1)
- SRPRA (SRP receptor subunit alpha)
- SSRP1 (structure specific recognition protein 1)
- STIL (STIL centriolar assembly protein)
- STX6 (syntaxin 6)
- TRIM23 (tripartite motif containing 23)
- UBR5 (ubiquitin protein ligase E3 component n-recognin 5)
- YPEL2 (yippee like 2)
- ZNF560 (zinc finger protein 560)
- ZNF775 (zinc finger protein 775)

Fitness decreased (55):
ELMO3, USP40, EGFR, ATF7, KLK1, ATP6V0E1, SRSF7, PI4KAP2, GPS1, TNS3, SERPINB5, SLC23A1, RNF40, SRP19, PPP6C, CYC1, KAT5, NAA25, FBXW11, SEPTIN3, HMOX2, GTF3C1, GRIN3A, ABLIM3, UQCRC2,
ACOX1, PCDHGA10, PTPA, BCL2L1, ATP6V1B2, HAUS1, TATDN2, RHOA, RBM47, HLA-DRB5, TCF3, CACNA2D4, EGR2, GTPBP4, HCCS, IDH2, CLTA, DHPS, WSB2, SFTPB, HSD17B1, RAB21, IMPACT, SLC33A1, NR2F6,
HNF4G, EDN1, ZNF124, GPR19, WDR90

Gene list: HCC827GR5-lung
